decreased protein level at silent mating-type cassette
Schizosaccharomyces pombe, PomBase single-locus phenotype annotations

A cell phenotype in which the amount of a protein found associated with chromatin at the mating type region is lower than normal when the cell is in the vegetative growth phase of the life cycle.

Identifier: FYPO:0005102
Synonyms: decreased protein level at mating type region; decreased protein level at mating type region chromatin; decreased protein level at mating type region during vegetative growth; decreased protein level at mating type region heterochromatin; reduced protein level at mating type region
Parent terms: is a decreased protein level during vegetative growth

Genes whose perturbation gives this phenotype (3):
- cut9 (anaphase-promoting complex TPR lobe subcomplex subunit Cut9/Apc6): cut9-665 (amino_acid_mutation, Not assayed or wild type, Chromatin immunoprecipitation experiment) PMID:19117951
- cut4 (anaphase-promoting complex platform subcomplex scaffold subunit Apc1): cut4- (unknown, Not assayed or wild type, Chromatin immunoprecipitation experiment) PMID:19117951
- nuc2 (anaphase-promoting complex TPR lobe subcomplex subunit Apc3): nuc2- (unknown, Not assayed or wild type, Chromatin immunoprecipitation experiment) PMID:19117951
